Transcription factor: ATMIN (ATM interactor)
Species: Homo sapiens
Database: ChEA3 tissue library, breast
Content: genes co-expressed with the factor in samples of this tissue

Co-expressed genes (300):
RPS6KB1, APPBP2, TLK2, CSDE1, TRIM37, SIKE1, PPM1D, AP1G1, RBAK, INTS2, ZDHHC20, NRAS, CMTR2, ZFP1, BAG5, MED13, ZNF12, HEATR6, PSMD6, TUBD1, NCOA3, TSPYL1, UBE4A, PRMT6, CAND1,
DHX40, HMGN1, HIPK1, B3GALNT1, SPTSSB, NMD3, BCAS2, USP32, ZMYND11, HECTD1, TOP2B, ZNF572, SMG8, PRELID3B, GID8, SMARCD2, CPNE3, SLC9A2, BRIP1, KDM5B, SKA2, GRHL2, PFDN4, SLC25A24, RAB22A,
AP4E1, MREG, SPOPL, DPY19L4, NBN, ZBTB6, CEP15, TBK1, NOL11, TBC1D30, KLHL36, TMEM184C, CLTC, CCNT1, ASB7, IST1, EPB41L5, RNF139, ARPP19, EIF4B, UBFD1, USP10, BCAS3, ZNF627, SLC44A1,
SETD3, COIL, ZNF845, THOC7, AAGAB, RPE, FAM120AOS, NRCAM, RRN3, ZNF217, SYTL2, STX6, ZFP62, LRRC37A16P, PPP6R3, TRIQK, NUCKS1, PPP1R3D, KRT18, TRPM7, GOLGA5, SEMA3C, ADAMTS19, DCLRE1B, ATP9A,
PTBP3, DCTN5, RRM2B, ATXN7L3B, ZNF252P, CHD6, AGGF1, MAPK6, DDX6, PARD6B, FBXO21, INPP4B, SCAMP1, HENMT1, SNX4, SLC35A1, SLC38A1, ALDH5A1, SACK1B, LMBR1, ISOC1, MBTPS1, TYW2, PPP1R15B, GAN,
SF3B3, CDYL2, SPPL2A, ZFP90, MYO5C, CCDC47, ARHGAP12, RP3-382I10.7, FAM199X, MSX2, GSKIP, SMIM14, GPHRB, OSGIN2, PLEKHF2, MAP4K3, ZMYM2, RABGAP1, PRKAR1A, ZNF510, NSD1, CDH1, DSCAM, SET, UBR3,
GABPB1, LRRC1, ADGRG6, ANKRD18EP, STRBP, HNRNPF, VANGL1, CDC50B, SOCS4, PCDHA11, ZNF148, OTUD6B, CCDC117, GAPVD1, SP3, IDE, ANKIB1, FTSJ3, KARS1, MB21D2, GPD1L, IREB2, RAD23B, CTCF, TMEM183A,
NRIP1, MAP3K7, ALG10, RMDN1, ERCC6L2, EMP2, LXN, SCAF8, SRSF1, RBM8A, MIER3, TWF1, FAM185A, H3C6, ERI2, STYX, H3-3B, BTBD7, VSIG10, C6orf120, ATP6V1A, PSPC1, CERS2, USP7, PHLPP2,
ZNF287, SIX4, FAM217B, SCYL2, ADRA2C, STX17, TAF11, GLRX5, FAM106DP, SYNJ2BP, BRI3BP, WWOX, STARD7, SULF2, PIK3R4, ATG2B, VAPB, PPP4R2, CCDC170, TDG, RFWD3, SYTL5, MTMR4, NELFCD, CSTF1,
ENSA, DYNLL2, RAD51C, DYRK2, BAGE2, ATXN7, LARP4, PMS2, ZNF138, ATXN1L, DICER1, ARID2, GFRA1, SYDE2, LEO1, BRWD1, CHD8, DHX9, DCPH1, KMT5B, RAE1, MAP10, RP11-382A20.3, RBM27, ZBTB26,
COG3, LMBRD2, MRFAP1L1, TMCC1, TBX2, TTF2, LNX2, VTI1B, LRRC58, BEND3P1, TMED10, SUDS3, KLHL12, GNPNAT1, TATDN1, GPR27, PDIK1L, ZNF525, ZNRF1, ZBTB2, RBM12B, PALB2, ZBTB11, RMND1, TPTE,
RPL30, LEMD3, RTF2, DTD2, ZNF778, ZNF75D, IGSF3, TSN, SUMO3, ZNF322, ADAT1, IL17D, ZNF597, GSPT1, ATAD2B, TRUB1, PAPOLA, JPT2, HSDL1, DDX43, TPD52L1, MBD4, DMXL2, SAMD15, SKIC8
